TM4SF18 (Homo sapiens): relations recorded in curated interaction databases

TM4SF18 interacts with ACP2 (BioGRID) [PMID 33961781]; BNIP3 (IntAct/BioGRID) [PMID 32296183]; CD320 (IntAct/BioGRID) [PMID 28514442, 33961781]; CD47 (IntAct/BioGRID) [PMID 28514442, 33961781]; CD63 (BioGRID) [PMID 33961781]; CLDN19 (IntAct/BioGRID) [PMID 32296183]; CLEC2D (IntAct/BioGRID) [PMID 32296183]; CXCL9 (IntAct/BioGRID) [PMID 32296183]; CYB561 (IntAct/BioGRID) [PMID 32296183]; CYB561A3 (IntAct/BioGRID) [PMID 32296183]; CYP51A1 (BioGRID) [PMID 33961781]; EFNA5 (IntAct/BioGRID) [PMID 32296183]; EMP3 (IntAct/BioGRID) [PMID 32296183]; FAM3C (IntAct) [PMID 32296183]; FXYD6 (IntAct/BioGRID) [PMID 32296183]; GGT7 (BioGRID) [PMID 33961781]; GIMAP5 (IntAct/BioGRID) [PMID 32296183]; IER3IP1 (IntAct/BioGRID) [PMID 32296183]; ITGB2 (IntAct/BioGRID) [PMID 32296183]; LAT (IntAct/BioGRID) [PMID 32296183]; LHFPL5 (IntAct/BioGRID) [PMID 32296183]; MAL (IntAct/BioGRID) [PMID 32296183]; MAOB (BioGRID) [PMID 33961781]; MIP (IntAct) [PMID 32296183]; MS4A13 (IntAct/BioGRID) [PMID 32296183].
TM4SF18 interacts with MS4A3 (IntAct/BioGRID) [PMID 32296183]; NIPAL4 (IntAct/BioGRID) [PMID 32296183]; NSG1 (IntAct/BioGRID) [PMID 32296183]; PMP22 (IntAct/BioGRID) [PMID 32296183]; PYGM (BioGRID) [PMID 33961781]; RAP1B (BioGRID) [PMID 33961781]; REEP5 (IntAct/BioGRID) [PMID 28514442, 33961781]; RPRM (IntAct/BioGRID) [PMID 32296183]; SERP2 (IntAct/BioGRID) [PMID 32296183]; SLC30A2 (IntAct/BioGRID) [PMID 32296183]; SLC39A9 (IntAct/BioGRID) [PMID 32296183]; SMIM3 (IntAct/BioGRID) [PMID 32296183]; STRIT1 (IntAct) [PMID 32296183]; STXBP1 (IntAct/BioGRID) [PMID 28514442, 33961781]; TEX264 (IntAct/BioGRID) [PMID 32296183]; TMEM179B (IntAct/BioGRID) [PMID 28514442]; TMEM218 (IntAct/BioGRID) [PMID 32296183]; TMEM65 (IntAct/BioGRID) [PMID 28514442, 33961781]; TRARG1 (BioGRID) [PMID 32296183]; TREX1 (IntAct/BioGRID) [PMID 32296183]; UBE2J1 (IntAct/BioGRID) [PMID 32296183]; UNC93B1 (IntAct/BioGRID) [PMID 32296183]; VAMP5 (IntAct/BioGRID) [PMID 32296183].